Organism: Homo sapiens
Source: miEAA, miRPathDB GO Biological process mature

microRNAs (1):
- hsa-miR-6510-3p

microRNA set: protein insertion into mitochondrial inner membrane
